# Morc3 (microrchidia 3)

Organism: Mus musculus
Source: TransmiR v3, ChIP-seq

Level 1: binding at a predicted promoter (5):
- mmu-mir-7218
- mmu-mir-6236
- mmu-mir-101c
- mmu-mir-7217
- mmu-mir-3099
